regulation of store-operated calcium entry
Homo sapiens, Harmonizome dataset GO Biological Process Annotations

Any process that modulates the frequency, rate or extent of store-operated calcium entry. (Gene Ontology, GO_2001256)

Link: http://amigo.geneontology.org/amigo/term/GO:2001256
Set type: biological process
Association: gene-biological process associations from curated gene annotations
Measurement: association by literature curation

Genes (7):
- CRACR2B (calcium release activated channel regulator 2B)
- HOMER1 (homer scaffold protein 1)
- HOMER2 (homer scaffold protein 2)
- HOMER3 (homer scaffold protein 3)
- SARAF (store-operated calcium entry associated regulatory factor)
- SPINK1 (serine peptidase inhibitor Kazal type 1)
- STC2 (stanniocalcin 2)
